Ptpn2
Mus musculus, miEAA, miRTarBase mature

microRNAs (13):
mmu-miR-10a-5p, mmu-miR-10b-5p, mmu-miR-1195, mmu-miR-290a-5p, mmu-miR-292a-5p, mmu-miR-3082-5p, mmu-miR-3089-5p, mmu-miR-339-5p, mmu-miR-467f, mmu-miR-665-3p, mmu-miR-669m-3p, mmu-miR-706, mmu-miR-804
